# BIOCARTA_IL10_PATHWAY

Organism: Homo sapiens
Source: MSigDB C2, Enrichment Map gene sets

Genes (11):
- BLVRB (biliverdin reductase B)
- HMOX1 (heme oxygenase 1)
- IL10 (interleukin 10)
- IL10RA (interleukin 10 receptor subunit alpha)
- IL10RB (interleukin 10 receptor subunit beta)
- IL1A (interleukin 1 alpha)
- IL6 (interleukin 6)
- JAK1 (Janus kinase 1)
- STAT1 (signal transducer and activator of transcription 1)
- STAT3 (signal transducer and activator of transcription 3)
- TNF (tumor necrosis factor)
